Effects of Botulinum toxin
Mus musculus, NCI-Nature Pathway Interaction Database, Enrichment Map gene sets

Note: members projected from human orthologs

Genes (7):
- Vamp2 (vesicle-associated membrane protein 2)
- Unc13b (unc-13 homolog B)
- Chrna1 (cholinergic receptor nicotinic alpha 1 subunit)
- Snap25 (synaptosomal-associated protein 25)
- Syt1 (synaptotagmin I)
- Stxbp1 (syntaxin binding protein 1)
- Stx1a (syntaxin 1A (brain))
